TTN
Homo sapiens, Harmonizome dataset MSigDB Cancer Gene Co-expression Modules

titin. This gene encodes a large abundant protein of striated muscle. The product of this gene is divided into two regions, a N-terminal I-band and a C-terminal A-band. The I-band, which is the elastic part of the molecule, contains two regions of tandem immunoglobulin domains on either side of a PEVK region that is rich in proline, glutamate, valine and lysine. The A-band, which is thought to act as a protein-ruler, contains a mixture of immunoglobulin and fibronectin repeats, and possesses kinase activity. An N-terminal Z-disc region and a C-terminal M-line region bind to the Z-line and M-line of the sarcomere, respectively, so that a single titin molecule spans half the length of a sarcomere. Titin also contains binding sites for muscle associated proteins so it serves as an adhesion template for the assembly of contractile machinery in muscle cells. It has also been identified as a structural protein for chromosomes. Alternative splicing of this gene results in multiple transcript variants. Considerable variability exists in the I-band, the M-line and the Z-disc regions of titin. Variability in the I-band region contributes to the differences in elasticity of different titin isoforms and, therefore, to the differences in elasticity of different muscle types. Mutations in this gene are associated with familial hypertrophic cardiomyopathy 9, and autoantibodies to titin are produced in patients with the autoimmune disease scleroderma. [provided by RefSeq, Feb 2012] (NCBI Entrez Gene Database, 7273)

Link: http://www.broadinstitute.org/gsea/msigdb/cards/MORF_TTN
Set type: co-expressed gene
Association: gene-gene associations by co-expression of genes across collections of microarray samples
Measurement: gene expression by microarray or RNA-seq

Genes (76):
- IFNA1 (interferon alpha 1)
- TNNT1 (troponin T1, slow skeletal type)
- RAD51D (RAD51 paralog D)
- TTN (titin)
- TSSK2 (testis specific serine kinase 2)
- MYH2 (myosin heavy chain 2)
- ZBTB40 (zinc finger and BTB domain containing 40)
- SUPT3H (SPT3 homolog, SAGA and STAGA complex component)
- KRT2 (keratin 2)
- FBXL4 (F-box and leucine rich repeat protein 4)
- ANKRD2 (ankyrin repeat domain 2)
- GPR171 (G protein-coupled receptor 171)
- GUCY2F (guanylate cyclase 2F, retinal)
- JRKL (JRK like)
- TNNI1 (troponin I1, slow skeletal type)
- GJB5 (gap junction protein beta 5)
- SLN (sarcolipin)
- KRT34 (keratin 34)
- TNNC2 (troponin C2, fast skeletal type)
- RYR1 (ryanodine receptor 1)
- CADM4 (cell adhesion molecule 4)
- CXCL5 (C-X-C motif chemokine ligand 5)
- ENO3 (enolase 3)
- GLRA3 (glycine receptor alpha 3)
- JADE3 (jade family PHD finger 3)
- MYOT (myotilin)
- TMEM26 (transmembrane protein 26)
- MYBPC1 (myosin binding protein C1)
- IFNA8 (interferon alpha 8)
- CDC73 (cell division cycle 73)
- COL14A1 (collagen type XIV alpha 1 chain)
- COL8A1 (collagen type VIII alpha 1 chain)
- MAGEA8 (MAGE family member A8)
- ATP2A1 (ATPase sarcoplasmic/endoplasmic reticulum Ca2+ transporting 1)
- SERPINA4 (serpin family A member 4)
- RORB (RAR related orphan receptor B)
- ABCB1 (ATP binding cassette subfamily B member 1)
- NTNG2 (netrin G2)
- KLHL41 (kelch like family member 41)
- R3HCC1L (R3H domain and coiled-coil containing 1 like)
- GCA (grancalcin)
- PHOX2B (paired like homeobox 2B)
- ZSCAN26 (zinc finger and SCAN domain containing 26)
- TNNI2 (troponin I2, fast skeletal type)
- IFNA10 (interferon alpha 10)
- ACTN3 (actinin alpha 3)
- IGKV7-3 (immunoglobulin kappa variable 7-3 (pseudogene))
- MYL1 (myosin light chain 1)
- DBT (dihydrolipoamide branched chain transacylase E2)
- TNNT3 (troponin T3, fast skeletal type)
- SPA17 (sperm autoantigenic protein 17)
- MLLT10 (MLLT10 histone lysine methyltransferase DOT1L cofactor)
- PYGM (glycogen phosphorylase, muscle associated)
- ZNF266 (zinc finger protein 266)
- PTPRB (protein tyrosine phosphatase receptor type B)
- FSHR (follicle stimulating hormone receptor)
- HSD3B2 (hydroxy-delta-5-steroid dehydrogenase, 3 beta- and steroid delta-isomerase 2)
- CASQ1 (calsequestrin 1)
- PGM3 (phosphoglucomutase 3)
- CLCN3 (Cl-/H+ antiporter 3)
- LDB3 (LIM domain binding 3)
- RPS6KA5 (ribosomal protein S6 kinase A5)
- POLR1HASP (POLR1H antisense, pseudogene)
- TPM3 (tropomyosin 3)
- MYH1 (myosin heavy chain 1)
- ZNF141 (zinc finger protein 141)
- CKM (creatine kinase, M-type)
- RREB1 (ras responsive element binding protein 1)
- MAP2 (microtubule associated protein 2)
- NR1I2 (nuclear receptor subfamily 1 group I member 2)
- FAM153B (family with sequence similarity 153 member B)
- ADAMTSL3 (ADAMTS like 3)
- NEB (nebulin)
- MYOZ1 (myozenin 1)
- ABCB10 (ATP binding cassette subfamily B member 10)
- MYBPC2 (myosin binding protein C2)
